# Glc3Man9GlcNAc2 oligosaccharide glucosidase activity

Organism: Gallus gallus
Source: Gene Ontology annotations
Aspect: molecular function
Evidence codes: IBA biological aspect of ancestor; IEA electronic annotation

Catalysis of the exohydrolysis of the non-reducing terminal glucose residue in the mannosyl-oligosaccharide Glc(3)Man(9)GlcNAc(2).

Genes annotated directly (1):
- MOGS (mannosyl-oligosaccharide glucosidase): enables, IEA; IBA

Identifier: GO:0004573
Synonyms: mannosyl-oligosaccharide glucosidase (processing A-glucosidase I) activity; trimming glucosidase I
Parent terms: is a alpha-glucosidase activity
